Organism: Homo sapiens
Source: DSigDB
Evidence: approved drug, PubChem bioassay activity

Targets (4):
- CA2 (carbonic anhydrase 2)
- CA12 (carbonic anhydrase 12)
- CA4 (carbonic anhydrase 4)
- CA1 (carbonic anhydrase 1)

Compound: Acetazolamide sodium
